Organism: Sus scrofa
Source: Gene Ontology annotations
Aspect: biological process
Further genes annotated only to more specific terms: 637
Evidence codes: IBA biological aspect of ancestor; IEA electronic annotation; ISS sequence or structural similarity

Genes annotated directly (2):
- TNFRSF1A (TNF receptor superfamily member 1A): involved in, ISS
- ACOD1 (aconitate decarboxylase 1): involved in, IBA; IEA

Genes annotated directly: involved in, IBA (13):
- STAT5A (signal transducer and activator of transcription 5A)
- SSC5D (scavenger receptor cysteine rich family member with 5 domains)
- NOX1 (NADPH oxidase 1)
- CYBB (cytochrome b-245 beta chain)
- NOX4 (NADPH oxidase 4)
- DUOX1 (dual oxidase 1)
- STAT3 (signal transducer and activator of transcription 3)
- STAT1 (signal transducer and activator of transcription 1)
- NOX3 (NADPH oxidase 3)
- NOX5 (NADPH oxidase 5)
- DUOX2 (dual oxidase 2)
- STAT2 (signal transducer and activator of transcription 2)
- STAT5B (signal transducer and activator of transcription 5B)

Genes annotated directly: involved in, IEA (88):
- A0A8W4F6C3
- IL36R (interleukin 36 receptor)
- NPG3
- IFN-ALPHA-13 (interferon-alpha-13)
- LOC100520680 (platelet factor 4)
- IFN-DELTA-3 (interferon-delta-3)
- A0A8D1IP51
- PMAP37 (antibacterial peptide PMAP-37)
- IFNE (interferon epsilon)
- IFN-ALPHA-9 (interferon-alpha-9)
- LOC100155760 (interferon omega 1)
- NPG4 (protegrin 4)
- IFN-OMEGA-6 (interferon omega 6)
- CXCL8 (C-X-C motif chemokine ligand 8)
- IFN-OMEGA-2 (interferon-omega-2)
- FADD (Fas associated via death domain)
- IFN-DELTA-4 (interferon-delta-4)
- LOC110255221
- LOC404703 (prepro-beta-defensin 3)
- IFNGR1 (interferon gamma receptor 1)
- LOC100156936 (interferon alpha-11)
- IFN-DELTA-2 (interferon-delta-2)
- KLRK1 (killer cell lectin like receptor K1)
- P15175
- TRIM52 (tripartite motif containing 52)
- PMAP-36 (antibacterial peptide)
- LOC100737904 (interferon alpha-1-like)
- IFN-DELTA-5 (interferon-delta-5)
- TRIM41 (tripartite motif containing 41)
- CXCL2 (chemokine (C-X-C motif) ligand 2)
- IFN-ALPHA-17 (interferon-alpha-17)
- IFN-OMEGA-5 (interferon omega 7)
- LYN (LYN proto-oncogene, Src family tyrosine kinase)
- LOC110258651
- A0A287BFR1
- PMAP-23 (antibacterial protein)
- P51524
- IFN-OMEGA-7 (interferon omega 7)
- CXCL10 (C-X-C motif chemokine ligand 10)
- IFN-ALPHA-10 (interferon-alpha-10)
- IFNA1 (interferon, alpha 1)
- IFN-ALPHA-15 (interferon-alpha-15)
- NPG1 (protegrin 1)
- PR39 (peptide antibiotic PR39)
- WAS (WASP actin nucleation promoting factor)
- A0A8W4F7R3
- A0A4X1W6J7
- IFN-ALPHAOMEGA (interferon-alphaomega)
- CXCL13 (C-X-C motif chemokine ligand 13)
- LOC102159373 (protegrin-1)
- DEFB4A (defensin, beta 1)
- IFN-ALPHA-1 (interferon-alpha-1)
- CXCL9 (C-X-C motif chemokine ligand 9)
- A0A287AWM1
- PPBP (pro-platelet basic protein)
- IFNK (interferon kappa)
- TBK1 (TANK binding kinase 1)
- TYROBP (transmembrane immune signaling adaptor TYROBP)
- AMCF-II (alveolar macrophage-derived chemotactic factor-II)
- A0A8W4FCM3
- IFN-DELTA-9 (interferon-delta-9)
- TNFRSF11A (TNF receptor superfamily member 11a)
- PIK3CD (phosphatidylinositol-4,5-bisphosphate 3-kinase catalytic subunit delta)
- NPG5
- NPG2
- DEFB1 (defensin beta 1)
- CXCL11 (C-X-C motif chemokine ligand 11)
- CD40 (CD40 molecule)
- IFN-DELTA-11 (interferon-delta-11)
- A0A287B046
- LOC100525396 (growth-regulated protein homolog gamma-like)
- LOC110257188
- HCK (HCK proto-oncogene, Src family tyrosine kinase)
- IFN-ALPHA-4 (interferon-alpha-4)
- SPAG11B (sperm associated antigen 11B)
- IFN-DELTA-6 (interferon-delta-6)
- P49879
- IFNB1 (interferon beta 1)
- A0A5G2QHB7
- IFN-DELTA-8 (interferon-delta-8)
- IFN-DELTA-7 (interferon delta 7)
- CXCL12 (C-X-C motif chemokine ligand 12)
- NUDT9 (nudix hydrolase 9)
- LOC100736951 (15 kDa protein B)
- LOC100157354 (interferon omega 5)
- LOC110257049 (beta-defensin 130B-like)
- SPAG11 (sperm associated antigen 11)
- IFN-ALPHA-8 (interferon-alpha-8)

GO term: defense response
Reactions, triggered in response to the presence of a foreign body or the occurrence of an injury, which result in restriction of damage to the organism attacked or prevention/recovery from the infection caused by the attack.
Identifier: GO:0006952
Synonyms: defence response; physiological defense response
Parent terms: is a response to stress
Child terms with annotated genes: behavioral defense response (7); defense response to tumor cell (7); respiratory burst involved in defense response (1); inflammatory response (196); cellular defense response (2); defense response to bacterium (207); defense response to fungus (14); defense response to virus (148); defense response to other organism (450)
